# nuclear chromosome, telomeric region (GO:0000784)

Organism: Saccharomyces cerevisiae
Source: YeastEnrichr library GO Cellular Component 2018
Set type: genes annotated to a Gene Ontology cellular component

Genes (32):
MPS3, NDJ1, SPT4, CDC13, RVB2, ASF2, RRM3, MRE11, SAS4, TEL2, ORC1, RFA1, SGS1, RIF2, MCM5, YKU70, HEK2, SIR2, RAP1, MGS1, YKU80, SAS5, TBF1, SIR3, ESC1,
CSM4, SAS2, RIF1, RAD50, PSO2, SIR4, DNA2
